Organism: Caenorhabditis elegans
Source: WormBase anatomy annotations

Genes expressed here (1):
- dig-1 (Mesocentin): WBPaper00028377

Structure: SM3R.p
post-embryonic cell of pedigree SM3R.p
Identifier: WBbt:0007353
Parent terms: is a post-embryonic cell
